Organism: Rattus norvegicus
Source: miEAA, GO Annotations indirect mature

microRNAs (1):
- rno-miR-195-5p

microRNA set: positive regulation of 1-phosphatidylinositol-3-kinase activity (GO:0061903)
